Organism: Xenopus laevis
Source: Alliance of Genome Resources disease annotations
Evidence codes: IEA electronic annotation

Associated genes (2):
- kpna3.L (karyopherin alpha 3 (importin alpha 4) L homeolog): implicated via orthology, IEA based on KPNA3 (Hsa)
- kpna3.S (karyopherin alpha 3 (importin alpha 4) S homeolog): implicated via orthology, IEA based on KPNA3 (Hsa)

Disease: hereditary spastic paraplegia 88
A hereditary spastic paraplegia characterized by infantile or early childhood onset of lower limb spasticity that slowly progresses with variable severity that has material basis in heterozygous mutation in the KPNA3 gene on chromosome 13q14.2.
Identifier: DOID:0070457
Synonyms: autosomal dominant spastic paraplegia 88; SPG88
Parent terms: is a autosomal dominant disease; is a hereditary spastic paraplegia
